Organism: Homo sapiens
Source: Harmonizome dataset NURSA Protein Complexes
Set type: protein complex
Association: protein-protein complex associations by identification of protein in complex recovered using IP-MS
Measurement: protein complex by immuno-precipitation followed by mass spectrometry

Genes (93):
- AADAT (aminoadipate aminotransferase)
- ACTG1 (actin gamma 1)
- ACTG2 (actin gamma 2, smooth muscle)
- AMBRA1 (autophagy and beclin 1 regulator 1)
- ANKRD11 (ankyrin repeat domain 11)
- ANP32B (acidic nuclear phosphoprotein 32 family member B)
- ANP32CP (acidic nuclear phosphoprotein 32 family member C, pseudogene)
- ANXA2 (annexin A2)
- ARHGEF2 (Rho/Rac guanine nucleotide exchange factor 2)
- CCT2 (chaperonin containing TCP1 subunit 2)
- CCT3 (chaperonin containing TCP1 subunit 3)
- CCT7 (chaperonin containing TCP1 subunit 7)
- CKAP2L (cytoskeleton associated protein 2L)
- CKAP5 (cytoskeleton associated protein 5)
- CLASP1 (cytoplasmic linker associated protein 1)
- CNOT1 (CCR4-NOT transcription complex subunit 1)
- DARS1 (aspartyl-tRNA synthetase 1)
- DDX3Y (DEAD-box helicase 3 Y-linked)
- DENND5A (DENN domain containing 5A)
- DSP (desmoplakin)
- DYNC1H1 (dynein cytoplasmic 1 heavy chain 1)
- EEF1A1 (eukaryotic translation elongation factor 1 alpha 1)
- EEF1A2 (eukaryotic translation elongation factor 1 alpha 2)
- EIF2S1 (eukaryotic translation initiation factor 2 subunit alpha)
- EIF4A3 (eukaryotic translation initiation factor 4A3)
- ENO1 (enolase 1)
- EPRS1 (glutamyl-prolyl-tRNA synthetase 1)
- FLYWCH2 (FLYWCH family member 2)
- GAPDH (glyceraldehyde-3-phosphate dehydrogenase)
- GCC2 (GRIP and coiled-coil domain containing 2)
- GCN1 (GCN1 activator of EIF2AK4)
- HECTD3 (HECT domain E3 ubiquitin protein ligase 3)
- HNRNPU (heterogeneous nuclear ribonucleoprotein U)
- HRNR (hornerin)
- HSP90AA1 (heat shock protein 90 alpha family class A member 1)
- HSP90AB1 (heat shock protein 90 alpha family class B member 1)
- HSPA1B (heat shock protein family A (Hsp70) member 1B)
- HSPA1L (heat shock protein family A (Hsp70) member 1 like)
- HSPA2 (heat shock protein family A (Hsp70) member 2)
- HSPA5 (heat shock protein family A (Hsp70) member 5)
- HSPA6 (heat shock protein family A (Hsp70) member 6)
- HSPA8 (heat shock protein family A (Hsp70) member 8)
- HSPB1 (heat shock protein family B (small) member 1)
- IARS1 (isoleucyl-tRNA synthetase 1)
- IGSF10 (immunoglobulin superfamily member 10)
- IQGAP1 (IQ motif containing GTPase activating protein 1)
- KARS1 (lysyl-tRNA synthetase 1)
- KNSTRN (kinetochore localized astrin (SPAG5) binding protein)
- KPNB1 (karyopherin subunit beta 1)
- LDHB (lactate dehydrogenase B)
- LMNB1 (lamin B1)
- MAGT1 (magnesium transporter 1)
- MAP4K4 (mitogen-activated protein kinase kinase kinase kinase 4)
- MAP6 (microtubule associated protein 6)
- MUC5AC (mucin 5AC, oligomeric mucus/gel-forming)
- NES (nestin)
- NUDC (nuclear distribution C, dynein complex regulator)
- OSBPL11 (oxysterol binding protein like 11)
- PARN (poly(A)-specific ribonuclease)
- PCBP2 (poly(rC) binding protein 2)
- PDCD10 (programmed cell death 10)
- PDILT (protein disulfide isomerase like, testis expressed)
- PFKP (phosphofructokinase, platelet)
- PKP1 (plakophilin 1)
- PLIN2 (perilipin 2)
- PLOD1 (procollagen-lysine,2-oxoglutarate 5-dioxygenase 1)
- PLOD3 (procollagen-lysine,2-oxoglutarate 5-dioxygenase 3)
- PRDX1 (peroxiredoxin 1)
- PRKAR2A (protein kinase cAMP-dependent type II regulatory subunit alpha)
- PRPH (peripherin)
- PSME3 (proteasome activator subunit 3)
- RAB11A (RAB11A, member RAS oncogene family)
- RAB33B (RAB33B, member RAS oncogene family)
- RARS1 (arginyl-tRNA synthetase 1)
- RPL11 (ribosomal protein L11)
- SQSTM1 (sequestosome 1)
- TKT (transketolase)
- TPI1 (triosephosphate isomerase 1)
- TRIM21 (tripartite motif containing 21)
- TRIP13 (thyroid hormone receptor interactor 13)
- TUBA1C (tubulin alpha 1c)
- TUBA3E (tubulin alpha 3e)
- TUBA4A (tubulin alpha 4a)
- TUBB (tubulin beta class I)
- TUBB2A (tubulin beta 2A class IIa)
- TUBB4B (tubulin beta 4B class IVb)
- TUBB6 (tubulin beta 6 class V)
- TUBB7P (tubulin beta 7 pseudogene)
- VIM (vimentin)
- WASL (WASP like actin nucleation promoting factor)
- WIPF2 (WAS/WASL interacting protein family member 2)
- YWHAB (tyrosine 3-monooxygenase/tryptophan 5-monooxygenase activation protein beta)
- YWHAE (tyrosine 3-monooxygenase/tryptophan 5-monooxygenase activation protein epsilon)

Gene set: BL3041 (ERBB4)
